Gene list: adenosine catabolic process (GO:0006154)
Species: Drosophila melanogaster
Database: FlyEnrichr library GO Biological Process GeneRIF Predicted zscore
Set type: genes predicted for the term from their co-expression with genes already linked to it

Genes (10):
hyx, pins, emb, Iswi, BubR1, Cyfip, koi, Git, Klp61F, sti
